Organism: Bos taurus
Source: Gene Ontology annotations
Aspect: biological process
Evidence codes: IEA electronic annotation

Genes annotated directly (1):
- SPAG17 (sperm associated antigen 17): involved in, IEA

GO term: intramanchette transport
The movement of vesicles and protein complexes carried out by molecular motors, kinesins and dynein, along the microtubule tracks within the manchette and by myosin along actin filaments.
Identifier: GO:1990953
Parent terms: is a protein-containing complex localization; is a protein transport along microtubule; part of spermatid development
